# positive regulation of wound healing (GO:0090303)

Organism: Homo sapiens
Source: miEAA, GO Annotations indirect mature

microRNAs (448):
hsa-let-7a-5p, hsa-let-7b-5p, hsa-let-7c-5p, hsa-let-7e-5p, hsa-miR-1-3p, hsa-miR-100-5p, hsa-miR-105-5p, hsa-miR-106a-5p, hsa-miR-106b-5p, hsa-miR-107, hsa-miR-10a-5p, hsa-miR-10b-3p, hsa-miR-10b-5p, hsa-miR-1180-3p, hsa-miR-1199-3p, hsa-miR-1200, hsa-miR-1202, hsa-miR-1224-5p, hsa-miR-1226-3p, hsa-miR-1227-3p, hsa-miR-1228-3p, hsa-miR-1228-5p, hsa-miR-1237-3p, hsa-miR-124-3p, hsa-miR-1243,
hsa-miR-1248, hsa-miR-1249-5p, hsa-miR-125a-3p, hsa-miR-1268a, hsa-miR-1268b, hsa-miR-1272, hsa-miR-1273h-5p, hsa-miR-1285-3p, hsa-miR-1285-5p, hsa-miR-1295a, hsa-miR-1296-3p, hsa-miR-1301-3p, hsa-miR-1304-3p, hsa-miR-1307-3p, hsa-miR-130b-3p, hsa-miR-132-3p, hsa-miR-1324, hsa-miR-134-5p, hsa-miR-135a-5p, hsa-miR-136-3p, hsa-miR-138-5p, hsa-miR-139-5p, hsa-miR-141-5p, hsa-miR-142-5p, hsa-miR-143-3p,
hsa-miR-145-5p, hsa-miR-146a-5p, hsa-miR-146b-5p, hsa-miR-1470, hsa-miR-149-3p, hsa-miR-149-5p, hsa-miR-152-5p, hsa-miR-155-5p, hsa-miR-1587, hsa-miR-15a-3p, hsa-miR-15a-5p, hsa-miR-15b-5p, hsa-miR-16-5p, hsa-miR-17-5p, hsa-miR-181a-2-3p, hsa-miR-181a-5p, hsa-miR-181d-5p, hsa-miR-182-3p, hsa-miR-1827, hsa-miR-183-3p, hsa-miR-183-5p, hsa-miR-186-5p, hsa-miR-18a-5p, hsa-miR-1908-3p, hsa-miR-1910-3p,
hsa-miR-1910-5p, hsa-miR-1914-3p, hsa-miR-192-5p, hsa-miR-193a-3p, hsa-miR-193b-3p, hsa-miR-194-5p, hsa-miR-195-5p, hsa-miR-196a-5p, hsa-miR-197-3p, hsa-miR-19a-3p, hsa-miR-19b-3p, hsa-miR-200c-3p, hsa-miR-203a-3p, hsa-miR-205-5p, hsa-miR-20a-5p, hsa-miR-20b-5p, hsa-miR-21-5p, hsa-miR-2110, hsa-miR-2114-5p, hsa-miR-212-3p, hsa-miR-215-5p, hsa-miR-216b-3p, hsa-miR-218-5p, hsa-miR-221-3p, hsa-miR-221-5p,
hsa-miR-222-3p, hsa-miR-223-3p, hsa-miR-224-3p, hsa-miR-2277-3p, hsa-miR-23b-3p, hsa-miR-24-3p, hsa-miR-2467-3p, hsa-miR-2467-5p, hsa-miR-25-3p, hsa-miR-26b-5p, hsa-miR-27b-5p, hsa-miR-299-3p, hsa-miR-29a-3p, hsa-miR-29b-3p, hsa-miR-29c-3p, hsa-miR-301a-5p, hsa-miR-301b-5p, hsa-miR-30a-3p, hsa-miR-30a-5p, hsa-miR-30b-3p, hsa-miR-30c-1-3p, hsa-miR-30c-2-3p, hsa-miR-30d-3p, hsa-miR-30e-3p, hsa-miR-31-5p,
hsa-miR-3116, hsa-miR-3117-5p, hsa-miR-3123, hsa-miR-3124-3p, hsa-miR-3125, hsa-miR-3127-5p, hsa-miR-3144-5p, hsa-miR-3148, hsa-miR-3158-5p, hsa-miR-3166, hsa-miR-3187-5p, hsa-miR-3188, hsa-miR-3190-3p, hsa-miR-3191-3p, hsa-miR-3194-5p, hsa-miR-320a-3p, hsa-miR-326, hsa-miR-329-3p, hsa-miR-330-3p, hsa-miR-331-3p, hsa-miR-335-3p, hsa-miR-335-5p, hsa-miR-337-3p, hsa-miR-338-5p, hsa-miR-340-5p,
hsa-miR-342-3p, hsa-miR-345-5p, hsa-miR-34a-5p, hsa-miR-3529-3p, hsa-miR-3609, hsa-miR-361-5p, hsa-miR-3614-5p, hsa-miR-3616-5p, hsa-miR-362-3p, hsa-miR-3620-5p, hsa-miR-3622b-5p, hsa-miR-3650, hsa-miR-3658, hsa-miR-3677-5p, hsa-miR-3682-3p, hsa-miR-3688-3p, hsa-miR-3689a-3p, hsa-miR-3689b-3p, hsa-miR-3689c, hsa-miR-3690, hsa-miR-3692-3p, hsa-miR-372-5p, hsa-miR-374b-3p, hsa-miR-375-3p, hsa-miR-376c-3p,
hsa-miR-377-5p, hsa-miR-378g, hsa-miR-379-5p, hsa-miR-383-3p, hsa-miR-3910, hsa-miR-3915, hsa-miR-3916, hsa-miR-3918, hsa-miR-3925-5p, hsa-miR-3926, hsa-miR-3928-3p, hsa-miR-3941, hsa-miR-3942-3p, hsa-miR-3972, hsa-miR-3975, hsa-miR-423-5p, hsa-miR-424-3p, hsa-miR-424-5p, hsa-miR-4251, hsa-miR-4252, hsa-miR-4254, hsa-miR-4271, hsa-miR-4276, hsa-miR-4284, hsa-miR-4286,
hsa-miR-4292, hsa-miR-4293, hsa-miR-4305, hsa-miR-4308, hsa-miR-4314, hsa-miR-4316, hsa-miR-4324, hsa-miR-4328, hsa-miR-4433a-3p, hsa-miR-4434, hsa-miR-4452, hsa-miR-4467, hsa-miR-4469, hsa-miR-4481, hsa-miR-4486, hsa-miR-4487, hsa-miR-4491, hsa-miR-4492, hsa-miR-4493, hsa-miR-4495, hsa-miR-4498, hsa-miR-4514, hsa-miR-4516, hsa-miR-4521, hsa-miR-4524a-5p,
hsa-miR-4524b-5p, hsa-miR-4531, hsa-miR-4537, hsa-miR-455-3p, hsa-miR-4632-3p, hsa-miR-4638-3p, hsa-miR-4649-3p, hsa-miR-4652-5p, hsa-miR-4656, hsa-miR-4657, hsa-miR-4659a-3p, hsa-miR-4659b-3p, hsa-miR-4661-3p, hsa-miR-4667-3p, hsa-miR-4668-5p, hsa-miR-4675, hsa-miR-4684-3p, hsa-miR-4688, hsa-miR-4689, hsa-miR-4691-3p, hsa-miR-4692, hsa-miR-4694-3p, hsa-miR-4697-3p, hsa-miR-4704-3p, hsa-miR-4706,
hsa-miR-4710, hsa-miR-4717-3p, hsa-miR-4717-5p, hsa-miR-4719, hsa-miR-4720-5p, hsa-miR-4722-3p, hsa-miR-4725-3p, hsa-miR-4728-5p, hsa-miR-4741, hsa-miR-4745-5p, hsa-miR-4746-3p, hsa-miR-4749-5p, hsa-miR-4755-3p, hsa-miR-4768-3p, hsa-miR-4768-5p, hsa-miR-4776-3p, hsa-miR-4777-3p, hsa-miR-4777-5p, hsa-miR-4778-3p, hsa-miR-4781-5p, hsa-miR-4786-5p, hsa-miR-4793-3p, hsa-miR-4795-5p, hsa-miR-4796-3p, hsa-miR-4797-5p,
hsa-miR-4799-3p, hsa-miR-4802-3p, hsa-miR-484, hsa-miR-485-5p, hsa-miR-490-5p, hsa-miR-491-5p, hsa-miR-497-5p, hsa-miR-5001-5p, hsa-miR-5003-5p, hsa-miR-5006-5p, hsa-miR-5008-5p, hsa-miR-503-5p, hsa-miR-5047, hsa-miR-508-5p, hsa-miR-5094, hsa-miR-5100, hsa-miR-513b-3p, hsa-miR-513b-5p, hsa-miR-517-5p, hsa-miR-5189-5p, hsa-miR-518d-5p, hsa-miR-518e-5p, hsa-miR-518f-5p, hsa-miR-5190, hsa-miR-5193,
hsa-miR-5194, hsa-miR-5195-3p, hsa-miR-519a-5p, hsa-miR-519b-5p, hsa-miR-519c-5p, hsa-miR-519d-3p, hsa-miR-520c-5p, hsa-miR-520g-5p, hsa-miR-522-3p, hsa-miR-522-5p, hsa-miR-523-5p, hsa-miR-526a-5p, hsa-miR-526b-3p, hsa-miR-539-5p, hsa-miR-541-3p, hsa-miR-543, hsa-miR-544b, hsa-miR-548ah-5p, hsa-miR-548at-5p, hsa-miR-548az-5p, hsa-miR-548c-3p, hsa-miR-548n, hsa-miR-548s, hsa-miR-548t-5p, hsa-miR-548u,
hsa-miR-5579-5p, hsa-miR-5581-3p, hsa-miR-5586-3p, hsa-miR-5588-5p, hsa-miR-5691, hsa-miR-5692a, hsa-miR-5693, hsa-miR-5703, hsa-miR-5704, hsa-miR-573, hsa-miR-576-3p, hsa-miR-585-3p, hsa-miR-587, hsa-miR-589-3p, hsa-miR-589-5p, hsa-miR-597-3p, hsa-miR-603, hsa-miR-605-3p, hsa-miR-605-5p, hsa-miR-6077, hsa-miR-6081, hsa-miR-6086, hsa-miR-6089, hsa-miR-612, hsa-miR-6124,
hsa-miR-6126, hsa-miR-6134, hsa-miR-615-3p, hsa-miR-621, hsa-miR-633, hsa-miR-642a-5p, hsa-miR-646, hsa-miR-6499-3p, hsa-miR-6507-5p, hsa-miR-6511a-5p, hsa-miR-6511b-5p, hsa-miR-6512-3p, hsa-miR-6515-5p, hsa-miR-652-3p, hsa-miR-653-3p, hsa-miR-654-5p, hsa-miR-660-3p, hsa-miR-663a, hsa-miR-6720-5p, hsa-miR-6727-3p, hsa-miR-6738-5p, hsa-miR-6743-5p, hsa-miR-6749-3p, hsa-miR-6758-5p, hsa-miR-6770-3p,
hsa-miR-6771-3p, hsa-miR-6777-5p, hsa-miR-6779-5p, hsa-miR-6780a-5p, hsa-miR-6780b-5p, hsa-miR-6782-5p, hsa-miR-6785-5p, hsa-miR-6786-5p, hsa-miR-6788-5p, hsa-miR-6791-3p, hsa-miR-6791-5p, hsa-miR-6797-5p, hsa-miR-6799-5p, hsa-miR-6805-3p, hsa-miR-6809-3p, hsa-miR-6810-5p, hsa-miR-6811-5p, hsa-miR-6819-3p, hsa-miR-6825-5p, hsa-miR-6829-3p, hsa-miR-6829-5p, hsa-miR-6833-3p, hsa-miR-6833-5p, hsa-miR-6838-3p, hsa-miR-6838-5p,
hsa-miR-6845-3p, hsa-miR-6847-5p, hsa-miR-6849-3p, hsa-miR-6856-5p, hsa-miR-6858-5p, hsa-miR-6859-5p, hsa-miR-6860, hsa-miR-6867-5p, hsa-miR-6868-3p, hsa-miR-6877-3p, hsa-miR-6883-5p, hsa-miR-6884-5p, hsa-miR-6889-5p, hsa-miR-7-5p, hsa-miR-7106-5p, hsa-miR-7153-5p, hsa-miR-7156-3p, hsa-miR-7161-5p, hsa-miR-744-5p, hsa-miR-759, hsa-miR-762, hsa-miR-766-5p, hsa-miR-769-3p, hsa-miR-769-5p, hsa-miR-7703,
hsa-miR-7706, hsa-miR-7847-3p, hsa-miR-7853-5p, hsa-miR-7854-3p, hsa-miR-7977, hsa-miR-8062, hsa-miR-8063, hsa-miR-8073, hsa-miR-8485, hsa-miR-873-5p, hsa-miR-877-3p, hsa-miR-877-5p, hsa-miR-887-5p, hsa-miR-9-3p, hsa-miR-9-5p, hsa-miR-93-3p, hsa-miR-93-5p, hsa-miR-935, hsa-miR-939-3p, hsa-miR-96-5p, hsa-miR-98-5p, hsa-miR-99b-3p, hsa-miR-99b-5p
